# meristem initiation

Organism: Arabidopsis thaliana
Source: Gene Ontology annotations
Aspect: biological process
Evidence codes: IBA biological aspect of ancestor; IEA electronic annotation; IGI genetic interaction; IMP mutant phenotype; TAS traceable author statement

Initiation of a region of tissue in a plant that is composed of one or more undifferentiated cells capable of undergoing mitosis and differentiation, thereby effecting growth and development of a plant by giving rise to more meristem or specialized tissue.

Genes annotated directly (9):
- ATHB-15 (Homeobox-leucine zipper family protein / lipid-binding START domain-containing protein): acts upstream of or within, IMP PMID:15598805 | involved in, IBA; IEA
- CUC1 (NAC (No Apical Meristem) domain transcriptional regulator superfamily protein): acts upstream of or within, IMP PMID:9212461
- CUC3 (NAC (No Apical Meristem) domain transcriptional regulator superfamily protein): acts upstream of or within, TAS PMID:12837947; IGI with CUC2 PMID:17122068
- HB-8 (homeobox-leucine zipper protein ATHB-8): acts upstream of or within, IMP PMID:15598805 | involved in, IBA; IEA
- PHB (Homeobox-leucine zipper family protein / lipid-binding START domain-containing protein): acts upstream of or within, IMP PMID:15598805 | involved in, IBA; IEA
- PHV (Homeobox-leucine zipper family protein / lipid-binding START domain-containing protein): acts upstream of or within, IMP PMID:15598805 | involved in, IBA; IEA
- PSD (ARM repeat superfamily protein): acts upstream of or within, IMP PMID:12913168
- REV (Homeobox-leucine zipper family protein / lipid-binding START domain-containing protein): acts upstream of or within, IMP PMID:11169198 | involved in, IBA; IEA
- SRD2 (snRNA activating complex family protein): involved in, IMP PMID:18064403

Further genes annotated to more specific terms (24):
- TPL (Transducin family protein / WD-40 repeat family protein)
- RR1 (response regulator 1)
- HBT (CDC27 family protein)
- AT5G01305 (transcription factor bHLH140-like protein)
- RPS10B (RNA binding Plectin/S10 domain-containing protein)
- OBE2 (potyvirus VPg interacting protein (DUF1423))
- TTA2 (fibronectin type III domain protein (DUF1423))
- ACC1 (acetyl-CoA carboxylase 1)
- CLE44 (CLAVATA3/ESR-RELATED 44)
- OBE1 (potyvirus VPg interacting protein (DUF1423))
- TPR1
- AGO10 (Stabilizer of iron transporter SufD / Polynucleotidyl transferase)
- WUS (Homeodomain-like superfamily protein)
- SUB (Leucine-rich repeat protein kinase family protein)
- CLE41 (CLAVATA3/ESR-RELATED 41)
- DCP2 (decapping 2)
- MYB37 (myb domain protein 37)
- CUC2 (NAC (No Apical Meristem) domain transcriptional regulator superfamily protein)
- TTA1 (class I heat shock protein, putative (DUF1423))
- CLE42 (CLAVATA3/ESR-RELATED 42)
- WOX14 (WUSCHEL related homeobox 14)
- LAS (GRAS family transcription factor)
- RFC3
- VCS (Transducin/WD40 repeat-like superfamily protein)

Identifier: GO:0010014
Parent terms: is a developmental process; part of meristem structural organization
Child terms with annotated genes: embryonic meristem initiation (19); axillary shoot meristem initiation (9)
